Organism: Homo sapiens
Source: TargetScan Human 7.2
Method: predicted from conserved seed matches in 3' UTRs; 8mer sites are usually the strongest, then 7mer-m8 and 7mer-A1

Predicted targets whose best site is 3comp (1):
NAV3

Predicted targets whose best site is 7mer-a1 (219):
HECW2, HAND2, QTMAN, PRKACB, ANP32E, EPB41L2, PTBP1, SMG1, KAT6A, PSEN1, DNAL1, RNF157, RAPGEF2, TEX2, ELF1, NOTCH3, NME2, MYO18A, TEX30, GCLC, RGP1, GBX2, IPO8, LEF1, NRP2,
RBMXL1, MAP4K2, RETREG2, IL6ST, PGR, WASL, LETM1, TMEM259, CCND1, GLCE, ZNF652, AGO3, THRB, WIPI2, TLK2, SLC24A4, KAT6B, BTAF1, LONRF3, ARPC1A, ANKRD13A, CASKIN2, SLC16A3, TMEM135, H3-5,
SYT1, CRIM1, SLC35B3, ZMYND11, SLC27A4, OSTF1, GLYR1, PPTC7, RNF40, SRPK2, SEMA5A, GNPNAT1, IRS4, TOMM70, SOX6, ANKRD10, GXYLT1, POTEI, PTPRA, POTEM, AC129492.6, NEDD4L, ATXN7L1, RACK1, PTPRD,
RBM26, GUF1, ABCA1, CT62, NDST1, ATP6V1B2, GPR158, CALM1, PXYLP1, KLF4, SEC61A1, PIK3C2A, KDELR2, DLG2, DPH1, NUDT21, TFE3, GUCY1A2, ARHGEF3, ZNF217, SERP1, EEIG1, EML4, RELCH, RTN3,
ZDHHC14, KLHL5, CDK8, ISL2, DCP2, PTMA, RFFL, ZFP36L1, XPO6, YES1, AVL9, STUM, PLAG1, GTF2B, ENSG00000267618, MAML2, SCD, ATXN2, FANCD2, PDRG1, MTSS1, H3-3B, ARF4, EPC1, ZFP36L2,
ZFP91, SAFB2, TRIM27, SIM2, RFX3, PAPOLG, HSPE1, TRIM55, CALM2, GAK, GOSR1, HIGD1A, TGIF1, UBE2R2, MCTP1, OTUD5, NAALADL2, SUZ12, ACTB, NETO1, SLC39A9, CTNND2, MAGI2, SGIP1, ZFHX4,
PWWP3B, ANKRD13C, KDM5C, G3BP2, NMT2, ARF3, TMT1A, MTMR12, HP1BP3, LRATD1, NME1-NME2, ASH1L, POTEG, PGAM1, SLC38A2, GOLPH3, OSBP, TMEM72, UBE2QL1, COL19A1, KAT7, DDX3X, VMP1, DDX3Y, RAP1A,
RAE1, PHKG2, NECAB1, FBXL20, MXD4, STK39, SLC6A13, NRCAM, ZMYND8, GPR85, DBNL, OSBPL8, POTEF, EPB41L4B, IGFBP5, RRAGD, ROR1, STAG2, GNPTAB, ATG3, HMGN3, SYNCRIP, SFPQ, MTX1, SDCBP,
NCOA1, RBM27, SLC31A1, TRPS1, DLG1, PPP2R5A, RAP1B, PRKCI, MICOS10, HNRNPA1, MPZ, ANKRD23, PDCD4, AMOTL2, ARHGAP21, SLC44A2, LRRC57, TPK1, ARG2

Predicted targets whose best site is 7mer-m8 (309):
ABCB7, ABL2, ACAP2, ACVR2B, ADAMTSL3, ADAR, ADGRA3, AGO1, AIF1L, AKAP11, AKAP12, ALG11, ANKIB1, ANP32B, AP1G1, AP1S1, AP3D1, ARAP1, ARFIP1, ARHGAP31, ARHGEF18, ARID2, ARIH1, ASB15, ASPH,
ASXL3, ATG14, ATP1B4, ATP6V0A1, ATP6V1A, BACH2, BCL2L2, BCLAF3, BET1, BLCAP, BLTP3B, BMAL1, BMF, BMPR1B, BPNT1, BRI3BP, C1GALT1, C2CD5, CA8, CAND1, CAPN5, CAPZA1, CASK, CBX6, CBX8,
CCNC, CCND2, CDK4, CDK9, CELSR3, CENPP, CERS2, CHST11, CHSY1, CITED2, CLOCK, CNKSR3, CNN3, CNOT1, COIL, COL4A3, CPA4, CPEB1, CPSF7, CREM, CRISPLD2, CSF1, CTBP2, CXCL11, CYB5B,
DAAM1, DDX17, DDX5, DGKE, DGKG, DHX15, DICER1, DIP2A, DMPK, DNAJC13, DNAJC5, EHMT2, EIF1AD, EIF4E, EIF4E3, ELMO1, EML3, EMX2, ENY2, ERMP1, EYA3, EYA4, FAF2, FAM168B, FAM91A1,
FBXO22, FBXW7, FGD4, FLI1, FOXD3, FOXP1, FUBP3, FZD7, G6PD, GABBR2, GADL1, GALNT4, GDAP1L1, GDF6, GMFB, GNAQ, GPRIN3, HCN1, HDAC4, HIPK3, HNRNPK, HSP90B1, HSPD1, HYCC1, IL1RAPL1,
JUND, KALRN, KANK4, KCTD13, KDM2B, KHSRP, KIF2A, KIRREL1, KLHL15, KTN1, LARP4, LCOR, LIN7C, LMBR1, LRRC59, LRRC8A, MAN1C1, MAP3K1, MAPK3, MBTD1, MECOM, MED1, MED14, MET, METTL23,
MINDY2, MPZL1, MRTFB, MYEF2, MYO1E, MYO9A, MYOCD, NAALADL1, NAB1, NADK, NALF1, NAMPT, NAP1L5, NCK2, NCOA3, NDFIP2, NET1, NFAT5, NFATC2, NGFR, NPAS3, NR1H3, NR4A2, NR4A3, NUCKS1,
NUP50, ORAI3, PANK3, PARVA, PAX6, PDCD10, PDGFA, PDIK1L, PEA15, PEX2, PHAX, PHC2, PHF6, PICALM, PIP4K2B, PLCG1, PLEKHM1, PLEKHO2, PNP, POC1B-GALNT4, POGK, POLR3G, PPM1H, PPP1R3B, PPP1R9A,
PTAR1, PTPN4, PTPRS, PYGO2, RAB11FIP1, RAD54L2, RARB, RCAN2, RCAN3, RFLNB, RNF111, RNF14, RNF38, RNGTT, RRAGC, RRBP1, RSPO3, RUNX1, RYBP, SEC23B, SH3BGRL, SH3BGRL3, SH3GL1, SKIC8, SLC23A2,
SLC25A19, SLC25A22, SLC25A36, SLC30A1, SLC35F1, SLC37A3, SLC39A10, SLC5A3, SLC67A2, SLC7A6, SMAP1, SMYD4, SNAI2, SNX2, SNX33, SP1, SRGAP2, SRRM4, SRSF1, SRSF3, STK35, STX12, STX6, TAGLN2, TAOK3,
TBC1D15, TCF7L2, TDP1, TERF2, TGFBR3, THAP12, THBS1, TKT, TMEM200C, TMEM68, TMEM98, TMX1, TPPP, TRAPPC14, TRHDE, TRIM44, TRIP11, TSPAN9, TTC7B, TTPAL, TTR, UBN2, UBQLN1, UBR5, UHMK1,
UNC50, USP33, UTRN, VAMP2, VAPA, VASP, VAT1, VEGFA, VEZF1, VGLL4, VKORC1L1, VPS45, WBP1L, WBP2, WDR6, WT1, YPEL2, YRDC, YWHAQ, ZBTB6, ZC2HC1C, ZC3HAV1, ZFHX3, ZIC4, ZMAT3,
ZNF146, ZNF148, ZNF236, ZNF516, ZNF580, ZNF597, ZNF639, ZNF800, ZZZ3

Predicted targets whose best site is 8mer (368):
ABHD2, ABI2, ACER2, ADAM12, ADPGK, ALX1, AMOT, ANKRD29, ANKRD34B, ANXA2, ANXA4, ARCN1, ARK2C, ARL10, ARPC3, ASH2L, ASXL2, ATF2, ATG13, ATXN1L, AXL, AZIN1, BAG4, BCL11B, BCL7A,
BDNF, BICD1, BRIX1, BSCL2, BSN, C10orf126, C2orf68, C2orf69, C6orf120, C9orf152, CA12, CAAP1, CAMK1D, CAPRIN1, CBL, CCDC149, CCSAP, CD164, CD2AP, CDC42, CDC42SE1, CDK14, CDK6, CDON, CDR1,
CEP44, CERT1, CFDP1, CLCN3, CLTC, CNNM2, COL25A1, CORO1C, CPED1, CPLX2, CREB5, CREBL2, CTTNBP2NL, CXCR4, DBP, DCAF12L1, DGKH, DGKZ, DLG4, DNAJC30, DNMT3A, DONSON, DPM1, DSE, E2F5,
EAF1, EBPL, ECM2, EDN1, EEF2K, EFNB2, EIF1AX, ELOF1, ELOVL6, ENSG00000270299, ENTPD7, EPB41L1, ETS1, FAM107B, FAM168A, FBXL14, FBXO30, FBXO33, FGF17, FN1, FNBP1L, FNDC3A, FNDC3B, FOSB, FRAS1,
FRS2, FUBP1, FZD4, G2E3, G3BP1, GAN, GAREM1, GBA1, GCFC2, GCH1, GIT1, GJA1, GLCCI1, GLIS2, GLRA3, GLS, GNE, GPD2, GPR137C, GPR6, GRK3, HACD3, HACE1, HELZ2, HEYL,
HIC2, HIF1AN, HIPK2, HIVEP2, HIVEP3, HMGCR, HMGN1, HNF4A, HNRNPA3, HNRNPU, HOXB4, HOXC11, HS3ST3B1, HSPB3, IGF1, IGFBP4, IPMK, ISY1-RAB43, ITGB1BP1, JARID2, JCAD, JOSD1, KCNA5, KCND3, KCNIP3,
KCNJ15, KCNJ2, KCTD10, KDSR, KIAA0040, KLF13, KLHL26, KMT2E, KNOP1, KRAS, LASP1, LRCH1, MAB21L1, MAL2, MAP1A, MAP4K3, MAPK1, MAPKBP1, MARCKS, MATR3, MBLAC2, MEIS1, MEOX2, METTL27, MGAT5,
MIER1, MIMS2, MIPOL1, MMD, MMD2, MNT, MOB1A, MOB3C, MOG, MON2, MPP7, MR1, MRAS, MSANTD2, MXD1, MYLK, NANP, NBEA, NCBP1, NDRG3, NECTIN3, NEXMIF, NFATC3, NINJ1, NKAPD1,
NOL4L, NRP1, NSD1, NSD3, NT5C2, NUCLEOLIN, NXT2, OLFML2A, OSBPL7, OTX2, PAFAH1B1, PAK3, PALS1, PAX3, PAX5, PAX7, PCDH17, PDE12, PDE7A, PEAK1, PEX26, PFKFB2, PFN2, PGD, PHF24,
PHLPP2, PIGF, PIP4P1, PIRT, PLEKHA1, PLPPR4, PLXNA4, PPIB, PPM1L, PPP4R2, PPP4R3B, PREX1, PRKCE, PTGR3, PTPN1, PTPN2, PTPRG, PURB, QKI, RAB43, RAB5A, RABEPK, RABGAP1L, RALGAPA1, RASA1,
RICTOR, RIMOC1, RIMS4, RIT2, RNF138, RNF141, RNF145, RNF150, RNF213, RNF44, RORA, RSBN1, RSBN1L, SACK1A, SAMD8, SEC22C, SEC62, SEC63, SELENOT, SEMA6D, SEPTIN2, SETBP1, SF3B3, SFRP1, SH3PXD2B,
SKIDA1, SLC10A7, SLC15A2, SLC25A25, SLC25A30, SLC29A3, SLC2A13, SLC30A9, SLC35A3, SLC35B4, SLC44A1, SLC45A4, SLC6A20, SLC71A1, SLC7A11, SLC7A2, SLC8A1, SLC8A2, SMAD2, SMARCB1, SMARCC1, SMG7, SMIM14, SMIM2, SNAP25,
SOX5, SOX9, SP2, SPATS2L, SPEG, SPRED1, SPTLC3, SRI, SRSF9, SRXN1, STARD7, STC2, SULF1, SYN3, TACR1, TAL1, TBC1D5, TBX18, TCF23, TECPR2, TENT5C, TGIF2, TIGD6, TIMP3, TMCC1,
TMEM120B, TMEM178A, TMEM243, TMSB4X, TNKS2, TNPO1, TNPO2, TPM3, TPM4, TRA2B, TRANK1, TRIM2, TSPAN4, TSPYL4, TTC3, TWF1, TXLNG, UBE2H, UBE4A, UBN1, UNC119B, UST, VAMP4, VPS53, WASF2,
WDR1, WDR12, WDR48, WIPF2, WNK3, WNT3, YWHAZ, ZBTB21, ZBTB4, ZBTB7A, ZBTB8A, ZC3H7B, ZMAT2, ZNF24, ZNF26, ZNF280C, ZNF281, ZNF827

microRNA family: miR-1-3p/206
